# telomerase holoenzyme complex

Organism: Bos taurus
Source: Gene Ontology annotations
Aspect: cellular component
Evidence codes: IBA biological aspect of ancestor; IEA electronic annotation; ISS sequence or structural similarity

Telomerase is a ribonucleoprotein enzyme complex, with a minimal catalytic core composed of a catalytic reverse transcriptase subunit and an RNA subunit that provides the template for telomeric DNA addition. In vivo, the holoenzyme complex often contains additional subunits.

Genes annotated directly (6):
- F1MLM3: part of, IBA
- NHP2 (NHP2 ribonucleoprotein): part of, ISS; IEA
- SMG6 (SMG6 nonsense mediated mRNA decay factor): part of, IBA
- TEP1 (telomerase associated protein 1): part of, IBA; IEA
- TERT (telomerase reverse transcriptase): part of, IEA; ISS
- WRAP53 (WD repeat containing antisense to TP53): part of, IEA; ISS

Genes annotated directly: part of, IEA (6):
ACD, LSM11, SNRPB, NAT10, PTGES3, GAR1

Identifier: GO:0005697
Parent terms: is a nuclear protein-containing complex; is a catalytic complex; is a ribonucleoprotein complex
Child terms with annotated genes: telomerase catalytic core complex (1); box H/ACA telomerase RNP complex (2)
